Organism: Homo sapiens
Source: Gene Ontology annotations
Aspect: biological process
Evidence codes: IBA biological aspect of ancestor; IDA direct assay; IEA electronic annotation; IMP mutant phenotype; ISS sequence or structural similarity

Genes annotated directly (7):
- CAD (carbamoyl-phosphate synthetase 2, aspartate transcarbamylase, and dihydroorotase): involved in, IEA; IBA
- CPS1 (carbamoyl-phosphate synthase 1): involved in, IEA; IBA
- GLUD1 (glutamate dehydrogenase 1): involved in, ISS
- GLYATL1 (glycine-N-acyltransferase like 1): involved in, IDA PMID:22475485; IBA
- GLYATL1B (glycine-N-acyltransferase like 1B): involved in, IBA
- SIRT4 (sirtuin 4): involved in, ISS; IEA
- UCP2 (uncoupling protein 2): involved in, IMP PMID:24395786

Genes annotated directly: involved in, IEA (4):
GLS, PFAS, GLS2, BLOC1S6

Further genes annotated to more specific terms (8):
- ALDH18A1 (aldehyde dehydrogenase 18 family member A1)
- ARHGAP11B (Rho GTPase activating protein 11B)
- GLUL (glutamate-ammonia ligase)
- GOT2 (glutamic-oxaloacetic transaminase 2)
- OAT (ornithine aminotransferase)
- PYCR1 (pyrroline-5-carboxylate reductase 1)
- PYCR2 (pyrroline-5-carboxylate reductase 2)
- PYCR3 (pyrroline-5-carboxylate reductase 3)

GO term: L-glutamine metabolic process
The chemical reactions and pathways involving glutamine, 2-amino-4-carbamoylbutanoic acid.
Identifier: GO:0006541
Synonyms: glutamine metabolism
Parent terms: is a proteinogenic amino acid metabolic process
Child terms with annotated genes: L-glutamine catabolic process (10); L-glutamine biosynthetic process (1)
